Organism: Mus musculus
Source: TFLink, small-scale evidence

Targets (11):
- Fgf8 (fibroblast growth factor 8): inferred by curator [TRRUST]; PMID 29087512, 16922921
- Foxa2 (forkhead box A2): inferred by curator [TRED]; PMID 17202159
- Gli1 (GLI-Kruppel family member GLI1): inferred by curator [TRRUST]; PMID 12435627, 29087512, 16571352, 15604102
- Gli2 (GLI-Kruppel family member GLI2): inferred by curator [TRRUST]; PMID 29087512, 16254602
- Has2 (hyaluronan synthase 2): chromatin immunoprecipitation assay, inferred by curator [GTRD, TRRUST]; PMID 29087512, 23313125, 27924024
- Myf5 (myogenic factor 5): inferred by curator [TRED, TRRUST]; PMID 17202159, 29087512, 15604102
- Nectin2 (nectin cell adhesion molecule 2): inferred by curator [TRRUST]; PMID 11983699, 29087512
- Nkx6-1 (NK6 homeobox 1): inferred by curator [TRRUST]; PMID 17026983, 29087512
- Pitrm1 (pitrilysin metallepetidase 1): chromatin immunoprecipitation assay, inferred by curator [GTRD, TRRUST]; PMID 19877269, 29087512, 27924024
- Ptch1 (patched 1): chromatin immunoprecipitation assay, inferred by curator [GTRD, TRED]; PMID 27924024, 17202159
- Shh (sonic hedgehog signaling molecule): inferred by curator [TRED, TRRUST]; PMID 18057099, 10409502, 9152009, 17202159, 29087512

Transcription factor: Gli3 (GLI-Kruppel family member GLI3)
